# retinitis pigmentosa 20

Organism: Homo sapiens
Source: GenCC gene-disease validity submissions

Genes (1):
- RPE65 (retinoid isomerohydrolase RPE65): limited (autosomal dominant, Ambry Genetics); strong (autosomal recessive, Labcorp Genetics (formerly Invitae)) PMID:9326941 PMID:9501220

Identifier: MONDO:0013425
